Organism: Homo sapiens
Source: Gene Ontology annotations
Aspect: biological process
Evidence codes: IEA electronic annotation

Genes annotated directly (1):
- PDGFRB (platelet derived growth factor receptor beta): involved in, IEA

Further genes annotated to more specific terms (2):
- PDGFB (platelet derived growth factor subunit B)
- CD34 (CD34 molecule)

GO term: metanephric glomerular mesangium development
The process whose specific outcome is the progression of the metanephric glomerular mesangium over time, from its formation to the mature structure. The metanephric glomerular mesangium is the thin membrane connective tissue composed of mesangial cells in the metanephros, which helps to support the capillary loops in a renal glomerulus.
Identifier: GO:0072223
Parent terms: is a glomerular mesangium development; part of metanephric glomerulus vasculature development
Child terms with annotated genes: metanephric glomerular mesangial cell differentiation (2); metanephric glomerular mesangial cell proliferation involved in metanephros development (1)
